# retinal rod cell differentiation

Organism: Danio rerio
Source: Gene Ontology annotations
Aspect: biological process
Evidence codes: IMP mutant phenotype

The process in which a relatively unspecialized cell acquires the specialized features of a retinal rod cell.

Genes annotated directly (3):
- insm1a (INSM transcriptional repressor 1a): acts upstream of or within, IMP PMID:23747542
- nr2e3 (nuclear receptor subfamily 2, group E, member 3): involved in, IMP PMID:30684641
- pax6a (paired box 6a): involved in, IMP PMID:20152834

Further genes annotated to more specific terms (7):
- mafba (MAF bZIP transcription factor Ba)
- rpgrb (retinitis pigmentosa GTPase regulator b)
- rpgrip1 (RPGR interacting protein 1)
- sigmar1 (sigma receptor chaperone 1)
- tbx2b (T-box transcription factor 2b)
- toporsa (topoisomerase I binding, arginine/serine-rich a)
- ush2a (Usher syndrome 2A (autosomal recessive, mild))

Identifier: GO:0060221
Parent terms: is a camera-type eye photoreceptor cell differentiation
Child terms with annotated genes: retinal rod cell development (7)
